PCNA
Homo sapiens, miEAA, miRTarBase mature

microRNAs (25):
- hsa-miR-124-3p
- hsa-miR-16-1-3p
- hsa-miR-18a-5p
- hsa-miR-193b-3p
- hsa-miR-222-5p
- hsa-miR-24-3p
- hsa-miR-26b-5p
- hsa-miR-30a-5p
- hsa-miR-374c-3p
- hsa-miR-4642
- hsa-miR-4720-5p
- hsa-miR-4728-3p
- hsa-miR-4799-3p
- hsa-miR-5002-5p
- hsa-miR-542-3p
- hsa-miR-548u
- hsa-miR-5580-3p
- hsa-miR-5580-5p
- hsa-miR-5588-5p
- hsa-miR-615-3p
- hsa-miR-6866-5p
- hsa-miR-7161-5p
- hsa-miR-7855-5p
- hsa-miR-8087
- hsa-miR-877-5p
